Pathway: Egfr ligand production (EGF-PRO)
Species: Drosophila melanogaster
Database: FlyBase signaling pathways
Identifier: FBgg0000953
Parent terms: subgroup of Egfr signaling pathway (EGFR-RTK)

Members (6):
- rasp (rasp)
- rho (rhomboid)
- rho-4 (rhomboid-4)
- ru (roughoid)
- S (Star)
- stet (stem cell tumor)
